Organism: Caenorhabditis elegans
Source: Gene Ontology annotations
Aspect: biological process
Evidence codes: IMP mutant phenotype

Genes annotated directly (7):
- air-2 (Aurora/IPL1-related protein kinase 2): involved in, IMP (occurs in oocyte) PMID:20729837
- bub-1 (Mitotic checkpoint serine/threonine-protein kinase bub-1): involved in, IMP (occurs in oocyte) PMID:20729837
- cls-2 (Protein CLASP-2;TOG domain-containing protein): involved in, IMP (occurs in oocyte) PMID:20729837
- hcp-1 (HoloCentric chromosome binding Protein): involved in, IMP (occurs in oocyte) PMID:20729837
- hcp-2 (HoloCentric chromosome binding Protein): involved in, IMP (occurs in oocyte) PMID:20729837
- klp-19 (Kinesin-like protein klp-19): involved in, IMP (occurs in oocyte) PMID:20729837
- zen-4 (Kinesin-like protein): involved in, IMP (occurs in oocyte) PMID:20729837

GO term: meiotic spindle midzone assembly
The formation of the spindle midzone, the area in the center of the spindle where the spindle microtubules from opposite poles overlap, as a part of the process of meiosis.
Identifier: GO:0051257
Synonyms: meiotic spindle midzone biogenesis; meiotic spindle midzone biosynthesis; meiotic spindle midzone formation; spindle midzone assembly involved in meiosis; spindle midzone biogenesis involved in meiosis; spindle midzone biosynthesis involved in meiosis
Parent terms: is a spindle midzone assembly; is a meiotic cell cycle process; part of meiotic nuclear division
